Transcription factor: hlh-10 (Helix-loop-helix protein 10) (part 2 of 2)
Species: Caenorhabditis elegans
Database: TF2DNA, genes with a predicted binding site upstream

Predicted targets, continued:
lsm-6, ltah-1.1, lurp-2, lurp-4, lys-1, lys-10, M01D7.1, M01E10.3, M01E11.1, M01G12.7, M01H9.2, M02B7.2, M02D8.3, M02F4.2, M02G9.4, M03A1.8, M03B6.3, M03B6.4, M03C11.9, M03F4.4, M04C3.5, M04D5.3, M04D8.5, M05D6.5, M106.7,
M116.1, M151.7, M153.5, M163.7, M176.11, M176.5, M28.8, M57.1, M60.4, M7.12, M70.5, M79.2, M88.4, maa-1, mab-21, mab-3, mab-5, maco-1, madd-2, madf-5, mafr-1, magu-2, mans-2, mans-3, mans-4,
maph-9, marc-4, mat-3, math-10, math-13, math-15, math-16, math-2, math-24, math-45, math-46, math-50, mau-8, mboa-4, mboa-7, mct-1, mct-2, mctp-1, mdh-2, mdt-11, mdt-18, mdt-27, mdt-30, mdt-9, mec-10,
mec-5, mec-7, mel-32, melo-1, memi-1, mes-2, mes-4, metl-17, metl-18, mgl-2, mics-1, mig-10, mig-32, mig-5, miga-1, miro-2, mix-1, mks-1, mlt-8, mltn-10, mltn-3, mltn-4, mma-1, mmaa-1, mnk-1,
moag-4, moc-1, mog-2, mog-3, mom-1, mop-25.3, morc-1, mpdu-1, mppe-1, mps-1, mpst-4, mpst-5, mpst-6, mpz-4, mrck-1, mrp-2, mrp-3, mrpl-17, mrpl-4, mrpl-44, mrpl-47, mrpl-53, mrpl-54, mrps-12, mrps-22,
mrps-7, msh-4, msp-152, msp-51, msp-55, msrp-4, mstr-1, mth-1, mtig-1, mtk-1, mtl-1, mtm-6, mtre-1, mup-4, myrf-2, mzt-1, nadk-2, nape-1, nas-1, nas-10, nas-18, nas-23, nas-29, nas-30, nas-32,
nasp-1, natc-2, ncr-2, ncs-5, ncx-9, ndab-1, ndub-6, ndx-6, ndx-8, nekl-3, nekl-4, nep-10, nep-16, nep-26, nepr-1, nex-4, nfi-1, nfki-1, nfya-2, nfyb-1, nhj-1, nhr-102, nhr-106, nhr-111, nhr-114,
nhr-118, nhr-134, nhr-136, nhr-138, nhr-143, nhr-146, nhr-163, nhr-167, nhr-170, nhr-174, nhr-177, nhr-180, nhr-182, nhr-189, nhr-194, nhr-198, nhr-2, nhr-201, nhr-203, nhr-207, nhr-208, nhr-212, nhr-217, nhr-220, nhr-221,
nhr-230, nhr-238, nhr-253, nhr-259, nhr-263, nhr-264, nhr-267, nhr-268, nhr-270, nhr-272, nhr-276, nhr-283, nhr-31, nhr-34, nhr-37, nhr-4, nhr-52, nhr-58, nhr-6, nhr-69, nhr-76, nhr-92, nhr-94, nhr-96, nhr-99,
nhx-1, nhx-4, nipi-4, nkb-1, nkb-2, nkb-3, nkcc-1, nlp-1, nlp-28, nlp-29, nlp-33, nlp-46, nlp-47, nlp-53, nlp-59, nlp-62, nlp-67, nlp-7, nlp-78, nlp-82, nlp-88, nlr-1, nlt-1, nmr-1, nmr-2,
nmtn-1, nnt-1, nob-1, nol-10, nola-3, npax-2, nphp-1, npl-4.1, npl-4.2, npp-6, npr-1, npr-11, npr-17, npr-2, npr-22, npr-27, npr-31, npr-34, npr-38, npr-42, npr-43, npr-7, nprl-2, nprl-3, nra-1,
nra-3, nrfl-1, nrsn-1, nsf-1, nspb-4, nspd-1, nspd-10, nspd-2, nspd-4, nspd-7, nspd-9, nspe-2, nspe-4, nspg-1, nspg-11, nspg-13, nspg-4, nspg-6, nsph-1.2, nsph-4.1, nsph-4.2, nssp-2, nssp-20, nssp-23, nssp-24,
nssp-25, nssp-29, nssp-3, nssp-33, nssp-4, nssp-41, nssp-42, nssp-46, nssp-51, nssp-61, nssp-63, nssp-66, nssp-67, nssp-77, nssp-78, nssp-79, nssp-90, nstp-1, nstp-10, nstp-9, nsy-7, ntl-4, ntr-1, ntr-2, nucb-1,
nuo-1, nuo-2, nxf-1, nyn-2, nyn-3, oac-12, oac-19, oac-24, oac-29, oac-30, oac-34, oac-39, oac-40, oac-45, oac-48, oac-54, oac-60, oac-7, oat-1, oaz-1, ocr-3, octr-1, odd-2, odr-1, oef-1,
ogdh-1, ogdh-2, ola-1, olrn-1, oma-1, osm-6, osm-7, osm-8, ost-1, osta-3, otpl-1, otpl-3, otpl-6, otpl-8, otub-3, pab-2, pac-1, pad-2, pal-1, pals-19, pals-20, pals-28, pals-3, pals-31, pals-33,
pals-36, pals-37, papl-1, paqr-1, paqr-3, par-5, parn-1, parp-2, pars-1, pas-1, pas-3, pas-7, pbo-4, pcf-11, pch-2, pck-2, pcp-1, pcs-1, pcyt-2.2, PDB1.1, pde-2, pdf-1, pdf-2, pdfr-1, pdhk-2,
pdi-2, pdpr-1, peli-1, pept-2, perm-1, perm-5, pes-5, pfas-1, pfd-1, pfut-1, pgam-5, pgap-1, pgk-1, pgp-1, pgp-3, pgp-6, pgp-7, pgp-8, pgph-2, phat-1, phat-4, phf-30, phf-34, pho-1, pho-11,
pho-12, pho-14, pho-4, pho-6, pho-7, phy-3, phy-4, pid-1, pid-2, pid-4, pie-1, pigb-1, pigm-1, pik-1, pis-1, pkc-3, plc-2, plc-4, plg-1, plp-1, plr-1, pmk-2, pmlr-1, pmp-1, pmp-5,
pmt-2, pnc-2, pnk-4, pnp-1, polg-1, popl-4, pot-3, ppcd-1, ppfr-2, pph-1, pph-6, ppm-1.A, pps-1, pqbp-1.1, pqm-96, pqn-15, pqn-22, pqn-26, pqn-36, pqn-52, pqn-65, pqn-67, pqn-68, pqn-72, pqn-84,
prdx-6, prmn-1, prmt-4, prmt-6, prmt-7, pro-1, prom-1, prps-1, prx-10, prx-14, psa-3, psf-1, psf-3, pst-1, pst-2, pstk-1, ptd-2, ptp-3, ptr-13, ptr-20, ptr-22, ptr-4, ptr-6, ptrg-1, puf-12,
puf-4, pugs-1, pugs-6, pugs-8, pxn-1, pyc-1, pyk-1, pyr-1, pzf-1, R01E6.7, R01H2.7, R02C2.1, R02D5.10, R02D5.6, R02E12.4, R02E12.5, R02E4.2, R02F11.9, R02F2.1, R03C1.1, R03E9.2, R03G8.6, R03H10.5, R03H10.6, R03H10.7,
R04A9.6, R04A9.9, R04B3.2, R04B5.11, R04B5.7, R04D3.2, R04E5.7, R05A10.4, R05A10.7, R05D3.3, R05D3.5, R05D7.7, R05D8.11, R05F9.7, R05G6.11, R05H5.7, R06A10.5, R06B10.2, R06F6.12, R07A4.4, R07B1.9, R07B7.6, R07C12.1, R07C3.13, R07D5.2,
R07E3.4, R07E3.7, R07E4.1, R07E5.4, R07E5.5, R07G3.8, R08A2.1, R08A2.2, R08A2.5, R08C7.11, R08D7.7, R08E3.3, R09D1.12, R09D1.13, R09D1.14, R09E10.5, R09E10.8, R09E12.9, R09F10.8, R09H10.3, R09H10.6, R09H10.7, R102.10, R102.11, R102.4,
R102.6, R10A10.1, R10D12.7, R10D12.8, R10E11.6, R10E8.1, R10E8.5, R10E9.3, R10F2.6, R11A5.3, R11A8.1, R11D1.1, R11D1.2, R11D1.4, R11F4.2, R11G1.7, R11H6.5, R12B2.7, R12C12.4, R12C12.5, R12C12.6, R12C12.8, R12G8.1, R13A1.1, R13D11.10,
R13D11.4, R13D7.2, R13H4.6, R13H4.7, R144.11, R160.10, R160.2, R160.3, R160.4, R160.5, R193.1, R31.2, R52.6, R74.2, rab-11.1, rab-11.2, rab-33, rabn-5, rabr-1, rabr-3, rabr-4, rabs-5, rack-1, rad-51, raga-1,
rap-3, rbbp-5, rbm-17, rbm-3.1, rbm-42, rcor-1, rde-8, rev-1, rev-3, rft-1, rga-1, rga-3, rgef-1, rgl-1, rgs-5, rhgf-1, rhy-1, rib-1, ric-19, rig-4, rip-1, rips-1, rmd-2, rmd-5, rme-1,
rme-2, rme-4, rmh-1, rml-1, rnf-121, rnp-1, rnp-3, rnt-1, rol-3, rol-8, rom-1, rom-4, romo-1, rotr-1, rpb-12, rpb-7, rpc-25, rpl-13A, rpl-23A.1, rpl-30, rpl-36, rpl-36A, rpl-37A, rpn-1, rpn-12,
rpn-5, rps-10, rps-15, rps-17, rps-19, rps-21, rps-23, rps-7, rps-8, rpt-2, rpt-3, rrp-8, rsa-1, rsf-1, rskn-1, rsl-24D1, rsp-1, rsp-4, rsp-7, rsu-1, rtfo-1, ruvb-2, sam-10, sams-3, sap-140,
sap-49, saps-1, sars-2, sbp-1, scc-1, scc-2, scl-1, scl-14, scl-15, scl-23, scl-6, scl-7, scl-8, scpl-1, sdha-2, sdhd-1, sdz-10, sdz-12, sdz-13, sdz-24, sdz-3, sdz-31, sdz-34, sdz-35, sdz-37,
sdz-38, sdz-5, sec-6, sel-10, sel-12, sel-2, selt-1.1, sem-4, semi-1, ser-6, serr-1, set-20, set-22, set-29, set-33, sft-1, sftd-3, sfxn-5, shc-3, shl-1, shw-1, sid-3, sid-5, skpo-1, skr-1,
skr-13, skr-14, skr-4, skr-7, slc-25A32, slc-36.5, slo-1, sma-1, sma-3, sma-4, sma-6, smex-1, smf-2, smg-8, smrc-1, snb-1, snf-3, snf-8, sng-1, snpc-1.1, snpc-1.2, snpc-1.4, snr-1, snr-7, snu-13,
soap-1, sorf-1, sorf-2, sos-1, sox-2, spat-1, spat-2, spch-1, spd-5, spdl-1, spds-1, spe-10, spe-15, spe-21, spe-38, spe-41, spe-47, spe-8, spe-9, spex-2, spex-3, spin-3, spl-2, spo-11, spp-12,
spp-21, spr-1, spr-4, spr-5, spsb-1, sptf-1, sqt-3, sqv-1, sqv-2, sra-18, sra-21, sra-31, sra-35, sra-38, srab-1, srab-14, srab-18, srab-20, srab-23, srab-26, srab-3, srab-4, srab-6, srb-17, srb-2,
srb-3, srb-6, srb-7, srbc-12, srbc-13, srbc-14, srbc-16, srbc-19, srbc-20, srbc-21, srbc-22, srbc-24, srbc-27, srbc-3, srbc-30, srbc-34, srbc-36, srbc-41, srbc-42, srbc-48, srbc-57, srbc-59, srbc-64, srbc-78, srbc-79,
srbc-83, srbc-84, src-2, srd-1, srd-15, srd-18, srd-2, srd-27, srd-28, srd-39, srd-40, srd-44, srd-48, srd-66, srd-68, srd-70, srd-71, srd-72, srdh-1, sre-12, sre-14, sre-16, sre-2, sre-23, sre-26,
sre-31, sre-36, sre-37, sre-4, sre-5, sre-8, srg-15, srg-17, srg-23, srg-24, srg-31, srg-33, srg-44, srg-47, srg-59, srg-60, srg-61, srg-64, srg-67, srg-8, srg-9, srh-115, srh-120, srh-123, srh-131,
srh-132, srh-133, srh-139, srh-154, srh-165, srh-166, srh-17, srh-174, srh-18, srh-183, srh-184, srh-19, srh-192, srh-193, srh-194, srh-199, srh-201, srh-206, srh-207, srh-211, srh-215, srh-217, srh-218, srh-22, srh-233,
srh-235, srh-236, srh-239, srh-244, srh-250, srh-251, srh-252, srh-277, srh-287, srh-295, srh-297, srh-301, srh-303, srh-304, srh-36, srh-41, srh-45, srh-47, srh-49, srh-5, srh-7, srh-75, srh-76, srh-83, srh-88,
srh-95, sri-16, sri-21, sri-27, sri-31, sri-34, sri-36, sri-48, sri-5, sri-50, sri-57, sri-63, sri-69, sri-73, sri-78, srj-11, srj-15, srj-16, srj-18, srj-21, srj-23, srj-24, srj-25, srj-27, srj-38,
srj-4, srj-5, srj-50, srj-55, srj-57, srj-7, srlf-1, srlf-11, srlf-13, srlf-15, srlf-16, srlf-17, srlf-19, srlf-2, srlf-24, srlf-37, srlf-4, srlf-5, srlf-6, srm-1, srn-1, srp-3, srp-5, srp-6, srr-6,
srrt-1, srsx-18, srsx-25, srsx-28, srsx-30, srsx-31, srsx-40, srsx-9, srsy-2, srt-12, srt-14, srt-15, srt-22, srt-25, srt-31, srt-33, srt-34, srt-4, srt-40, srt-41, srt-43, srt-45, srt-49, srt-50, srt-67,
srt-71, srt-74, sru-13, sru-16, sru-17, sru-2, sru-20, sru-28, sru-29, sru-30, sru-33, sru-35, sru-37, sru-39, sru-6, sru-7, sru-9, srv-1, srv-13, srv-25, srv-30, srv-31, srv-34, srv-6, srw-120,
srw-123, srw-124, srw-130, srw-132, srw-136, srw-140, srw-145, srw-23, srw-24, srw-31, srw-34, srw-66, srw-67, srw-68, srw-73, srw-79, srw-89, srw-96, srx-10, srx-102, srx-105, srx-116, srx-118, srx-128, srx-129,
srx-130, srx-20, srx-22, srx-26, srx-3, srx-35, srx-46, srx-53, srx-63, srx-8, srx-84, srx-85, srx-88, srx-89, srx-9, srx-90, srx-92, srx-93, srx-97, srxa-7, srxa-9, srz-1, srz-102, srz-105, srz-14,
srz-19, srz-20, srz-25, srz-32, srz-38, srz-4, srz-43, srz-58, srz-61, srz-62, srz-67, srz-70, srz-72, srz-8, srz-82, srz-83, srz-9, srz-91, srz-94, srz-95, srz-97, ssp-16, sssh-1, stg-1, stim-1,
str-108, str-111, str-113, str-116, str-12, str-120, str-125, str-129, str-13, str-135, str-136, str-143, str-144, str-149, str-154, str-160, str-161, str-162, str-165, str-174, str-19, str-204, str-206, str-214, str-217,
str-223, str-246, str-25, str-254, str-255, str-257, str-258, str-265, str-267, str-28, str-31, str-32, str-44, str-45, str-48, str-55, str-56, str-61, str-73, str-76, str-8, str-81, str-87, str-93, str-96,
strl-1, sucg-1, sul-2, sulp-5, sulp-6, sumv-2, sup-35, sur-2, svh-11, swah-1, swm-1, sws-1, swt-2, swt-5, swt-6, syd-9, sygl-1, sym-4, sysm-1, syx-17, syx-3, szy-2, T01B10.5, T01B7.5, T01C3.2,
T01C3.3, T01D1.7, T01G1.4, T01G5.6, T02E1.8, T02E9.5, T02E9.6, T02G5.11, T02G5.3, T03E6.9, T03F1.11, T03G11.10, T03G11.9, T03G6.3, T04A6.2, T04A6.3, T04A8.7, T04B2.8, T04C12.1, T04C12.11, T04C12.9, T04C9.2, T04C9.3, T04D1.2, T04F3.3,
T04F8.2, T04G9.6, T05B4.13, T05B4.4, T05B4.9, T05B9.1, T05C1.2, T05C12.4, T05D4.5, T05E12.6, T05E12.9, T05F1.15, T05F1.5, T05F1.8, T05H4.3, T06A10.2, T06A4.1, T06D10.3, T07D1.5, T07D3.2, T07D3.6, T07D3.9, T07D4.2, T07D4.5, T07F10.3,
T07F8.1, T07G12.2, T07H3.10, T07H3.8, T08B1.1, T08B1.4, T08B2.11, T08D2.2, T08D2.4, T08G11.2, T08G3.6, T08G5.15, T08G5.3, T09A5.14, T09B4.2, T09B9.1, T09B9.3, T09D3.9, T09E11.10, T09E11.3, T10B5.2, T10B9.14, T10C6.10, T10C6.2, T10C6.7,
T10D4.6, T10E9.4, T10F2.5, T10G3.8, T11B7.5, T11F8.2, T11F9.10, T11F9.14, T11F9.22, T12A2.5, T12A7.7, T12B3.2, T12B3.3, T12B5.14, T12B5.15, T12D8.10, T12F5.2, T13B5.9, T13C2.3, T13C5.2, T13F2.2, T13H5.1, T14B1.1, T14B4.3, T14G12.11,
T15B7.1, T15B7.10, T15D6.8, T16A1.4, T16G12.10, T18D3.1, T19A5.3, T19A6.4, T19B10.12, T19C3.4, T19C3.6, T19C4.24, T19C4.5, T19C9.8, T19D7.5, T19H12.12, T20D4.11, T20D4.13, T20D4.15, T21B6.3, T21C9.6, T21D9.2, T21E12.5, T21E8.4, T21G5.2,
T21H8.5, T22B2.2, T22C1.1, T22C1.11, T22C1.5, T22C1.8, T22C1.9, T22F3.7, T22F7.4, T23B12.5, T23B7.2, T23D5.8, T23E7.2, T23F1.3, T23F11.4, T23F2.3, T23F6.2, T23G11.4, T23G4.127, T24A6.17, T24B8.4, T24C2.3, T24C2.5, T24C4.5, T24D1.2,
T24D3.2, T24D5.6, T24E12.13, T24E12.3, T24F1.4, T24G10.2, T24H10.5, T25B6.3, T25B6.4, T25B6.6, T25B9.12, T25B9.3, T25B9.4, T25D1.1, T25E12.6, T25F10.3, T25G12.3, T25G12.6, T25G3.1, T26A5.6, T26E3.5, T26E3.6, T26G10.4, T26G10.8, T26G10.9,
T26H5.10, T26H5.11, T26H8.4, T27A1.1, T27A10.2, T27A10.5, T27A3.5, T27A3.8, T27C5.12, T27E9.6, T27F6.1, T27F6.8, T28A11.19, T28A11.4, T28B8.4, T28C6.10, T28C6.3, T28C6.7, T28F2.1, T28H10.1, T28H10.2, tab-1, tads-1, taf-12, taf-5,
taf-8, tag-131, tag-138, tag-180, tag-191, tag-243, tag-272, tag-276, tag-307, tag-322, tag-342, tag-65, tag-72, tag-96, tat-6, tax-6, tba-1, tba-5, tba-8, tbc-13, tbc-14, tbc-3, tbc-6, tbck-1, tbx-2,
tbx-30, tbx-38, tbx-39, tbx-42, teg-4, tes-1, tfbm-1, tgn-38, tgs-1, tgt-1, thn-6, tig-2, tig-3, timm-17B.1, tkr-3, tli-1, tlk-1, tmem-135, tmem-138, tmem-218, tns-1, toe-1, tol-1, tom-1, tost-1,
tpan-1, tpp-2, tps-1, tra-4, trak-1, trd-1, trh-1, trhr-1, trim-21, trpp-10, trpp-12, trpp-8, trx-3, try-11, try-13, try-6, tsct-1, tsp-4, tsr-2, ttc-39B, tth-1, ttm-2, ttm-5, ttr-13, ttr-19,
ttr-20, ttr-22, ttr-28, ttr-3, ttr-40, ttr-42, ttr-46, ttr-55, ttr-6, ttr-8, ttr-9, tub-1, twk-26, twk-31, twk-32, twk-40, twk-49, txdc-17, txt-17, txt-18, txt-6, txt-7, txt-9, tyr-3, tyra-2,
ubc-17, ubc-21, ubc-22, ubc-23, ubc-26, ubc-8, ucr-2.3, ufd-2, ugt-14, ugt-2, ugt-32, ugt-33, ugt-38, ugt-41, ugt-43, ugt-44, ugt-47, ugt-48, ugt-49, ugt-50, ugt-51, ugt-56, ugt-6, ugt-62, ugt-63,
ugtp-1, ule-1, ulp-1, ulp-4, unc-103, unc-104, unc-108, unc-119, unc-2, unc-24, unc-3, unc-34, unc-36, unc-41, unc-43, unc-44, unc-49, unc-50, unc-58, unc-68, unc-7, unc-73, unc-79, unc-87, unc-89,
unc-97, uncp-18, uri-1, use-1, usp-50, utp-20, utx-1, vab-10, vab-8, VB0395L.1, VC27A7L.1, ver-1, vet-1, VF13D12L.3, vha-12, vhp-1, viro-2, vit-5, vkmt-1, VM106R.1, vms-1, vps-22, vps-34, vps-4, vps-53,
vps-60, vrp-1, vtip-1, W01A8.6, W01C9.1, W02B8.1, W02D3.12, W02D7.8, W02D7.9, W02D9.6, W02H5.10, W02H5.11, W02H5.12, W02H5.16, W02H5.2, W03B1.5, W03F11.4, W04A8.3, W04A8.4, W04B5.3, W04B5.5, W04C9.5, W04E12.4, W04E12.9, W04G3.11,
W04G3.5, W04G5.16, W04G5.3, W04G5.4, W04G5.5, W04G5.8, W04H10.2, W04H10.5, W05B2.2, W05F2.4, W05H12.4, W05H5.2, W06G6.12, W06G6.15, W06H8.2, W06H8.4, W06H8.6, W07E6.5, W07G4.1, W07G4.2, W08A12.2, W08E12.4, W08E12.6, W08F4.3, W08G11.3,
W09C2.9, W09C3.1, W09C3.3, W09D10.5, W09G12.8, W09H1.1, W09H1.3, W10C4.1, W10G11.2, W10G11.3, W10G6.1, wac-1.1, wago-10, wdr-46, wdr-5.1, wdr-83, wrt-4, wrt-6, wshc-5, xbp-1, xbx-9, xtr-1, Y102A11A.5, Y102A5C.36, Y102A5C.40,
Y104H12D.2, Y105C5A.1268, Y105C5A.1269, Y105C5A.1272, Y105C5A.1274, Y105C5A.15, Y105C5A.24, Y105C5B.1413, Y105C5B.1418, Y105E8A.1, Y105E8A.28, Y105E8A.29, Y105E8B.6, Y106G6D.1, Y106G6D.2, Y106G6G.1, Y106G6H.1, Y108G3AL.2, Y10G11A.90, Y110A2AL.10, Y110A2AL.2, Y110A2AL.3, Y110A2AL.7, Y110A2AL.9, Y110A7A.15,
Y110A7A.21, Y111B2A.21, Y111B2A.9, Y113G7A.13, Y113G7A.14, Y113G7B.12, Y113G7B.27, Y113G7B.28, Y116A8A.150, Y116A8A.7, Y116A8B.1, Y116A8C.463, Y116F11A.1, Y119C1A.1, Y119D3B.14, Y11D7A.19, Y14H12B.2, Y15E3A.3, Y17G7B.17, Y17G9A.3, Y18D10A.26, Y18H1A.8, Y19D10A.1, Y19D10A.2, Y20C6A.1,
Y22D7AL.3, Y22D7AR.2, Y22D7AR.7, Y23B4A.1, Y24D9A.5, Y26D4A.13, Y26E6A.2, Y27F2A.9, Y32B12C.1, Y32G9A.13, Y34D9A.3, Y34D9A.8, Y37D8A.16, Y37D8A.2, Y37D8A.4, Y37D8A.5, Y37E11B.9, Y37E3.17, Y37E3.19, Y37F4.6, Y37H9A.5, Y38A10A.11, Y38A10A.2, Y38C1AA.1, Y38C1BA.4,
Y38C9B.3, Y38E10A.1, Y38E10A.14, Y38E10A.20, Y38F1A.8, Y38F2AR.12, Y38H6C.15, Y38H6C.24, Y38H6C.25, Y39A1A.16, Y39A1A.20, Y39A1A.24, Y39A3A.2, Y39A3B.1, Y39A3B.7, Y39B6A.25, Y39B6A.27, Y39B6A.29, Y39B6A.30, Y39C12A.9, Y39D8A.1, Y39E4A.1, Y39E4B.5, Y39G10AL.1, Y39G10AR.15,
Y39G8B.5, Y40A1A.2, Y40H4A.2, Y40H7A.3, Y40H7A.4, Y41C4A.8, Y41D4A.7, Y41D4B.17, Y41D4B.6, Y41E3.22, Y42H9AR.2, Y42H9AR.4, Y43C5A.3, Y43C5A.4, Y43F8B.17, Y43F8C.13, Y44A6B.3, Y44A6D.1, Y45F10A.7, Y45F10D.16, Y45F3A.8, Y45G12C.6, Y45G5AM.3, Y46E12A.2, Y46G5A.14,
Y46G5A.34, Y46G5A.38, Y47A7.2, Y47D3A.5, Y47D3B.3, Y47D7A.13, Y47G6A.32, Y47G6A.33, Y47G7B.2, Y47H9B.2, Y48A6C.4, Y48G10A.2, Y48G1BM.9, Y48G1C.11, Y48G1C.13, Y48G1C.6, Y48G8AL.12, Y48G8AL.15, Y48G8AL.7, Y48G9A.7, Y49A3A.4, Y49E10.25, Y49E10.27, Y49E10.4, Y49F6C.2,
Y49F6C.8, Y49G5A.1, Y4C6B.2, Y4C6B.3, Y50D4A.3, Y50D7A.13, Y50E8A.5, Y50F7A.2, Y51A2B.2, Y51A2B.9, Y51B9A.5, Y51B9A.6, Y51B9A.7, Y51H4A.1, Y51H4A.21, Y51H4A.5, Y51H4A.6, Y51H7BR.8, Y51H7C.10, Y51H7C.12, Y52B11A.8, Y52E8A.6, Y53C10A.10, Y53C12B.7, Y53F4A.2,
Y53F4B.24, Y53F4B.43, Y53G8AL.3, Y53G8AM.2, Y53G8AR.6, Y53G8AR.8, Y53H1B.2, Y54E10BR.2, Y54E2A.9, Y54G11A.9, Y54G2A.26, Y54G2A.28, Y54G2A.32, Y54G2A.44, Y54G2A.45, Y54G2A.49, Y54G2A.57, Y55F3C.13, Y56A3A.31, Y57A10A.14, Y57A10C.11, Y57A10C.8, Y57G11A.5, Y57G11C.1143, Y57G11C.1144,
Y57G11C.31, Y57G11C.33, Y57G11C.40, Y57G11C.5, Y59C2A.2, Y59E9AL.4, Y5H2B.3, Y60A3A.24, Y60A9.1, Y60A9.3, Y60C6A.2, Y62E10A.19, Y62F5A.9, Y62H9A.11, Y62H9A.14, Y62H9A.7, Y64G10A.10, Y64H9A.1, Y65B4A.7, Y65B4A.8, Y65B4BL.6, Y66A7A.9, Y66H1A.5, Y67A10A.15, Y67A10A.2,
Y67H2A.10, Y69A2AR.18, Y69E1A.8, Y6B3B.7, Y6E2A.10, Y6G8.15, Y6G8.5, Y70C5B.1, Y70C5B.2, Y70G10A.3, Y71A12B.10, Y71A12B.15, Y71F9AL.6, Y71F9AL.8, Y71F9B.6, Y71F9B.9, Y71G12B.22, Y71G12B.25, Y71G12B.31, Y71G12B.35, Y71G12B.38, Y71H2AM.3, Y71H2B.4, Y71H2B.5, Y73B3A.10,
Y73B3A.11, Y73B3A.18, Y73B3A.4, Y73B6A.1, Y73B6BL.12, Y73B6BL.14, Y73B6BL.20, Y73B6BL.22, Y73B6BL.28, Y73B6BL.29, Y73B6BL.44, Y73C8B.5, Y73C8C.10, Y73C8C.12, Y73C8C.4, Y73E7A.3, Y73F4A.1, Y73F8A.1159, Y73F8A.32, Y73F8A.33, Y75B12B.8, Y75B7AR.1, Y75B8A.37, Y75B8A.6, Y75B8A.7,
Y76B12C.3, Y76B12C.9, Y79H2A.2, Y79H2A.3, Y7A5A.3, Y7A5A.9, Y80D3A.8, Y82E9BL.19, Y82E9BL.5, Y82E9BR.18, Y82E9BR.5, Y82E9BR.6, Y82E9BR.7, Y82E9BR.9, Y87G2A.19, Y87G2A.25, Y8A9A.2, Y92H12A.2, Y92H12BM.1, Y92H12BR.4, Y92H12BR.7, Y94H6A.2, Y94H6A.3, Y95D11A.1, Y97E10AL.1,
Y9C9A.16, yif-1, ykt-6, zag-1, ZC13.10, ZC13.2, ZC132.8, ZC132.9, ZC15.5, ZC155.2, ZC190.10, ZC196.5, ZC204.14, ZC21.10, ZC21.6, ZC21.8, ZC239.3, ZC250.2, ZC262.1, ZC373.2, ZC373.3, ZC395.11, ZC395.5, ZC404.15, ZC412.8,
ZC434.10, ZC449.7, ZC455.1, ZC477.3, ZC487.2, ZC487.3, ZC504.1, ZC513.2, ZC581.10, zeel-1, zfh-2, zhit-1, zig-12, zig-13, zig-3, zig-4, zim-2, zim-3, zip-5, zip-6, zipt-2.1, zipt-2.2, zipt-2.3, ZK1037.6, ZK105.1,
ZK1053.2, ZK1055.7, ZK1067.3, ZK1086.3, ZK1098.6, ZK112.4, ZK112.5, ZK1127.5, ZK1225.2, ZK1236.1, ZK1236.9, ZK1240.1, ZK1240.11, ZK1240.4, ZK1240.8, ZK1248.20, ZK1290.15, ZK1290.7, ZK1307.8, ZK1320.3, ZK1321.1, ZK154.6, ZK185.3, ZK218.11, ZK218.5,
ZK218.8, ZK228.13, ZK262.2, ZK265.7, ZK287.7, ZK328.6, ZK354.3, ZK380.4, ZK381.58, ZK418.7, ZK512.10, ZK54.3, ZK546.3, ZK546.5, ZK546.7, ZK593.9, ZK632.4, ZK637.12, ZK637.15, ZK637.4, ZK652.8, ZK666.14, ZK666.4, ZK673.11, ZK673.2,
ZK673.4, ZK673.5, ZK673.6, ZK682.7, ZK686.3, ZK688.10, ZK688.12, ZK688.5, ZK721.3, ZK816.1, ZK822.1, ZK822.10, ZK84.1, ZK84.4, ZK892.4, ZK896.4, ZK899.2, ZK899.6, ZK909.7, ZK945.4, ZK994.1, zmp-2, zmp-3, znf-236, ztf-16,
ztf-17, ztf-26, ztf-3, ztf-9, zzz-1
